skin cancer
Homo sapiens, Harmonizome dataset DISEASES Experimental Gene-Disease Association Evidence Scores

An integumentary system cancer located_in the skin that is the uncontrolled growth of abnormal skin cells. (Human Disease Ontology, DOID_4159)

Set type: disease
Association: gene-disease associations by integrating evidence from experimental studies
Measurement: genetic association by data aggregation from genome-wide association and other genetic association studies

Genes (7):
SLC45A2, PADI6, EIF2S2, KRT5, UBAC2, MC1R, TYR
